Organism: Homo sapiens
Source: Rat Genome Database disease ontology annotations
Evidence codes: IAGP association of genotype and phenotype; IDA direct assay; IEP expression pattern

Genes annotated directly (13):
- ADA2 (adenosine deaminase 2): treatment, IEP PMID:8656037
- CCR5 (C-C motif chemokine receptor 5): IEP PMID:19159432
- TLR4 (toll like receptor 4): IEP PMID:18295348
- FOXP3 (forkhead box P3): disease progression, IEP PMID:21303360
- CCL22 (C-C motif chemokine ligand 22): IEP PMID:20337996
- TNC (tenascin C): IEP PMID:10950882
- IL1B (interleukin 1 beta): IAGP PMID:10377182
- MMP9 (matrix metallopeptidase 9): IEP PMID:18715875
- ADA (adenosine deaminase): IDA PMID:18357489; IEP PMID:1689629; IEP PMID:1818842; 1 more
- IL1RN (interleukin 1 receptor antagonist): IAGP PMID:10377182
- IL27 (interleukin 27): IEP PMID:23962500; IEP PMID:25753767; IEP PMID:28844060 | exacerbates, IEP PMID:31819557
- CCR2 (C-C motif chemokine receptor 2): IDA PMID:19159432
- IL33 (interleukin 33): IEP PMID:23301222

Disease: pleural tuberculosis
An extrapulmonary tuberculosis that results in lymphocyte-predominant exudative pleural effusion, located in pleura. This results from an allergic response to tuberculoprotein causing the permeabiltity of the pleural vasculature to alter leading to a sub-pleural caseous focus rupture into the pleural sac.
Identifier: DOID:106
Synonyms: Pearly disease; pleural tuberculoses; tuberculosis of pleura; tuberculous pleurisy; tuberculous pleurisy in primary progressive tuberculosis; tuberculous pleuritis
Parent terms: is a extrapulmonary tuberculosis; is a allergic disease; is a pleural disease; is a Respiratory Tract Infections
